# 15220918-TableS1b

Organism: Homo sapiens
Source: Harmonizome dataset GeneSigDB Published Gene Signatures
Set type: PubMedID
Association: gene-PubMedID associations by PubMedID of publication reporting gene signature
Measurement: association by data aggregation

Genes (102):
- ACTB (actin beta)
- ADGRL2 (adhesion G protein-coupled receptor L2)
- ANAPC5 (anaphase promoting complex subunit 5)
- ANXA3 (annexin A3)
- APBA2 (amyloid beta precursor protein binding family A member 2)
- APLP2 (amyloid beta precursor like protein 2)
- BABAM2 (BRISC and BRCA1 A complex member 2)
- BNC1 (basonuclin zinc finger protein 1)
- BTN3A2 (butyrophilin subfamily 3 member A2)
- C1orf54 (chromosome 1 open reading frame 54)
- CCNO (cyclin O)
- CDH2 (cadherin 2)
- CDK14 (cyclin dependent kinase 14)
- CDY1 (chromodomain Y-linked 1)
- CFLAR (CASP8 and FADD like apoptosis regulator)
- CKAP4 (cytoskeleton associated protein 4)
- CLDN11 (claudin 11)
- CTDSPL (CTD small phosphatase like)
- CTNNBIP1 (catenin beta interacting protein 1)
- CTNND1 (catenin delta 1)
- CXCL1 (C-X-C motif chemokine ligand 1)
- DACH1 (dachshund family transcription factor 1)
- DBNDD2 (dysbindin domain containing 2)
- DDIT4 (DNA damage inducible transcript 4)
- DESI1 (desumoylating isopeptidase 1)
- DKK1 (dickkopf Wnt signaling pathway inhibitor 1)
- DLGAP4 (DLG associated protein 4)
- DPYSL3 (dihydropyrimidinase like 3)
- DZIP1 (DAZ interacting zinc finger protein 1)
- ENTPD1 (ectonucleoside triphosphate diphosphohydrolase 1)
- FADS3 (fatty acid desaturase 3)
- FLOT1 (flotillin 1)
- FOXF1 (forkhead box F1)
- GGA1 (golgi associated, gamma adaptin ear containing, ARF binding protein 1)
- GIMAP5 (GTPase, IMAP family member 5)
- GULP1 (GULP PTB domain containing engulfment adaptor 1)
- H1-10 (H1.10 linker histone)
- HEBP1 (heme binding protein 1)
- ICMT (isoprenylcysteine carboxyl methyltransferase)
- ICOSLG (inducible T cell costimulator ligand)
- IFI27 (interferon alpha inducible protein 27)
- IGF2BP3 (insulin like growth factor 2 mRNA binding protein 3)
- IL32 (interleukin 32)
- IL6 (interleukin 6)
- INPP5D (inositol polyphosphate-5-phosphatase D)
- ISG15 (ISG15 ubiquitin like modifier)
- KITLG (KIT ligand)
- KLHL3 (kelch like family member 3)
- LPIN1 (lipin 1)
- MEOX2 (mesenchyme homeobox 2)
- MICOS10P1 (MICOS10 pseudogene 1)
- MKS1 (MKS transition zone complex subunit 1)
- MMP10 (matrix metallopeptidase 10)
- MRC1 (mannose receptor C-type 1)
- MYO5A (myosin VA)
- NOTCH2 (notch receptor 2)
- NOTCH4 (notch receptor 4)
- NR5A2 (nuclear receptor subfamily 5 group A member 2)
- NRCAM (neuronal cell adhesion molecule)
- PALLD (palladin, cytoskeletal associated protein)
- PDE2A (phosphodiesterase 2A)
- PDPN (podoplanin)
- PILRB (paired immunoglobin like type 2 receptor beta)
- PLA2G4A (phospholipase A2 group IVA)
- PNMA2 (PNMA family member 2)
- PODXL (podocalyxin like)
- PTPRE (protein tyrosine phosphatase receptor type E)
- RAB31 (RAB31, member RAS oncogene family)
- RACK1 (receptor for activated C kinase 1)
- RBPMS (RNA binding protein, mRNA processing factor)
- SELE (selectin E)
- SEMA3E (semaphorin 3E)
- SEPTIN6 (septin 6)
- SERTAD2 (SERTA domain containing 2)
- SFRP1 (secreted frizzled related protein 1)
- SIRPA (signal regulatory protein alpha)
- SLC1A1 (solute carrier family 1 member 1)
- SLC3A2 (solute carrier family 3 member 2)
- SLC7A11 (solute carrier family 7 member 11)
- SLC7A7 (solute carrier family 7 member 7)
- SMYD2 (SET and MYND domain containing 2)
- SORD (sorbitol dehydrogenase)
- STAT6 (signal transducer and activator of transcription 6)
- SULT1B1 (sulfotransferase family 1B member 1)
- SUSD5 (sushi domain containing 5)
- TAF1 (TATA-box binding protein associated factor 1)
- TANK (TRAF family member associated NFKB activator)
- TBX10 (T-box transcription factor 10)
- TFEC (transcription factor EC)
- TFF3 (trefoil factor 3)
- TFRC (transferrin receptor)
- THBS1 (thrombospondin 1)
- TIE1 (tyrosine kinase with immunoglobulin like and EGF like domains 1)
- TMEM35A (transmembrane protein 35A)
- TNFSF15 (TNF superfamily member 15)
- TNFSF18 (TNF superfamily member 18)
- TNS3 (tensin 3)
- TRIOBP (TRIO and F-actin binding protein)
- TWSG1 (twisted gastrulation BMP signaling modulator 1)
- TXNRD2 (thioredoxin reductase 2)
- WDFY3 (WD repeat and FYVE domain containing 3)
- ZNF467 (zinc finger protein 467)

Study: PMID:15220918
Link: http://genesigdb.org/genesigdb/signaturedetail.jsp?signatureId=15220918-TableS1b
